hypoxanthine
Homo sapiens, DSigDB

Evidence: text mining of abstracts

Genes named with it (16):
- RGS6 (regulator of G protein signaling 6): PMID 22629413, 21411251, 22927912, 22855186, 20300940
- NT5C2 (5'-nucleotidase, cytosolic II): PMID 20693661, 22174667, 22174667, 21486037, 23092390, 21396942
- REG3A (regenerating family member 3 alpha): PMID 20693661, 22162524, 21103217, 23376434, 23092390, 21366300
- NDUFA5 (NADH:ubiquinone oxidoreductase subunit A5): PMID 22649514, 24278469, 19915948, 22380686, 21573007
- APRT (adenine phosphoribosyltransferase): PMID 23845934, 20363738, 24702899, 23376434, 24534114, 23092390
- WDTC1 (WD and tetratricopeptide repeats 1): PMID 24702899, 23376434, 24534114, 21029378, 20868700, 21228488
- ATP8A2 (ATPase phospholipid transporting 8A2): PMID 22496280, 22629413, 24940040, 24318167, 24838490, 24205395
- SLC7A1 (solute carrier family 7 member 1): PMID 22266962, 21998098, 19833719, 23360294, 24578313, 22116762
- XDH (xanthine dehydrogenase): PMID 20152414, 21872072, 22250736, 25023428, 23471247, 23870255
- POTEF (POTE ankyrin domain family member F): PMID 22927912, 20507635, 22855186, 21857920, 21857920, 20300940
- KLK8 (kallikrein related peptidase 8): PMID 20005207, 23040896, 20102369, 21664618, 21169694, 23535739
- ADA (adenosine deaminase): PMID 25023428, 20302371, 23050701, 20045541, 22238346, 20543083
- EIF3C (eukaryotic translation initiation factor 3 subunit C): PMID 20693661, 25049806, 24324056, 20363738, 22157001, 22157001
- B2M (beta-2-microglobulin): PMID 21411251, 20507635, 20507635, 22855186, 21857920, 21857920
- MPO (myeloperoxidase): PMID 20490317, 21086025, 24377830, 20886908, 20661720
- BBS9 (Bardet-Biedl syndrome 9): PMID 21137337, 22393740, 22260034, 21574406, 21261050, 21740750
